Organism: Drosophila melanogaster
Source: FlyBase gene groups

Members (20):
boss, hh, Diedel, orion, miple1, fog, shv, CG15515, miple2, Sgsf, Acp33A, Ama, Dup99B, egr, Acp36DE, Tollo, Acp32CD, trk, jeb, Acp98AB

Gene group: Unclassified receptor ligands (RLIG-U)
Identifier: FBgg0001108
Parent terms: subgroup of Receptor ligands (RLIG)
